Disease: Lodder-Merla syndrome type 1 with impaired intellectual development and cardiac arrhythmia
Species: Danio rerio
Database: Alliance of Genome Resources disease annotations
Description: A syndrome that is characterized by delayed psychomotor development, severe intellectual disability with poor or absent speech, and bradycardia and/or cardiac sinus arrhythmias and that has material basis in homozygous or compound heterozygous mutation in the GNB5 gene on chromosome 15q21.
Identifier: DOID:0081008
Synonyms: GNB5-related intellectual disability-cardiac arrhythmia syndrome; IDDCA; intellectual developmental disorder with cardiac arrhythmia
Parent terms: is a autosomal recessive disease; is a intellectual disability; is a syndrome; is a Cardiac Arrhythmias; is a Psychomotor Disorders
Evidence codes: IEA electronic annotation

Associated genes (2):
- gnb5a (G protein subunit beta 5a): implicated via orthology, IEA based on GNB5 (Hsa)
- gnb5b (G protein subunit beta 5b): implicated via orthology, IEA based on GNB5 (Hsa)
